# Granulocyte, Bone marrow, B-Acute Lymphoblastic Leukemia

Organism: Mus musculus
Source: CellMarker 2.0
Tissue: Bone marrow
Condition: B-Acute Lymphoblastic Leukemia

Marker genes (9):
- Camp (cathelicidin antimicrobial peptide): experiment (PMID 32470390)
- Cebpa (CCAAT/enhancer binding protein alpha): experiment (PMID 32470390)
- Cebpe (CCAAT/enhancer binding protein epsilon): experiment (PMID 32470390)
- Ly6g (lymphocyte antigen 6 family member G): experiment (PMID 32470390)
- Pglyrp1 (peptidoglycan recognition protein 1): experiment (PMID 32470390)
- Rhou (ras homolog family member U): experiment (PMID 32470390)
- S100a8 (S100 calcium binding protein A8 (calgranulin A)): experiment (PMID 32470390)
- Trem3 (triggering receptor expressed on myeloid cells 3): experiment (PMID 32470390)
- Wfdc21 (WAP four-disulfide core domain 21): reported as 1100001G20Rik; experiment (PMID 32470390)

Cell Ontology: CL:0000094
Papers: Extensive Remodeling of the Immune Microenvironment in B-cell Acute Lymphoblastic Leukemia. Cancer cell 2020 (PMID 32470390)
